Organism: Macaca mulatta
Source: Gene Ontology annotations
Aspect: cellular component
Evidence codes: IBA biological aspect of ancestor; IEA electronic annotation

Genes annotated directly (6):
- TOP1MT: is active in, IBA | located in, IEA
- POLQ (DNA polymerase theta): is active in, IEA
- TEFM: is active in, IBA | located in, IEA
- POLDIP2 (DNA polymerase delta interacting protein 2): located in, IEA | is active in, IBA
- SSBP1 (single stranded DNA binding protein 1): located in, IEA | is active in, IBA
- TFAM: is active in, IBA | located in, IEA

Genes annotated directly: located in, IEA (41):
DBT, TWNK, LRPPRC, HSD17B10, PRORP, SHMT2, TRMT10C, LOC707493, ACADVL, UQCC2, LOC702125, VDAC2, HADHB, LONP1, LRRC59, POLG, HSPA9, A0A5F7ZP35, POLRMT, FASTKD2, SLC25A16, MTERF2, FASTKD5, MTERF1, DDX28,
TFB2M, VWA1, POLG2, GRSF1, LOC114674453, CLPX, DNAJA3, MTNAP1, TFB1M, TUFM, TERT, ELAC2, CPS1, DHX30, SUPV3L1, HADHA

GO term: mitochondrial nucleoid
The region of a mitochondrion to which the DNA is confined.
Identifier: GO:0042645
Parent terms: is a nucleoid; is a intracellular membraneless organelle; part of mitochondrial matrix
Child terms with annotated genes: mitochondrial chromosome (2)
